# histone binding (GO:0042393)

Organism: Mus musculus
Source: miEAA, GO Annotations indirect mature

microRNAs (206):
mmu-miR-467g, mmu-miR-5098, mmu-miR-542-3p, mmu-miR-297a-5p, mmu-miR-186-5p, mmu-miR-34b-5p, mmu-miR-3080-3p, mmu-miR-3102-3p, mmu-miR-5101, mmu-miR-1199-5p, mmu-miR-3062-5p, mmu-miR-669m-3p, mmu-miR-883a-3p, mmu-miR-3104-5p, mmu-miR-695, mmu-miR-301b-3p, mmu-miR-692, mmu-miR-5127, mmu-miR-5120, mmu-miR-146a-5p, mmu-miR-743a-3p, mmu-miR-3087-3p, mmu-miR-449a-5p, mmu-miR-804, mmu-miR-496a-3p,
mmu-miR-1907, mmu-miR-292a-5p, mmu-miR-3085-3p, mmu-miR-1960, mmu-miR-466i-3p, mmu-miR-129-2-3p, mmu-miR-24-3p, mmu-miR-302b-3p, mmu-miR-3100-3p, mmu-miR-1195, mmu-miR-377-3p, mmu-miR-194-5p, mmu-miR-466d-5p, mmu-miR-324-3p, mmu-miR-466d-3p, mmu-miR-5121, mmu-miR-181a-5p, mmu-miR-136-5p, mmu-miR-17-5p, mmu-miR-302d-3p, mmu-miR-7a-1-3p, mmu-miR-99a-5p, mmu-miR-329-3p, mmu-miR-3103-3p, mmu-miR-10a-5p,
mmu-miR-26a-5p, mmu-miR-5046, mmu-miR-22-3p, mmu-miR-3082-3p, mmu-miR-362-5p, mmu-miR-466e-3p, mmu-miR-3473d, mmu-miR-490-3p, mmu-miR-875-5p, mmu-miR-1964-5p, mmu-miR-138-5p, mmu-miR-124-3p, mmu-miR-338-3p, mmu-miR-125b-5p, mmu-miR-19b-3p, mmu-miR-21a-3p, mmu-miR-3086-5p, mmu-miR-665-3p, mmu-miR-541-5p, mmu-miR-758-3p, mmu-miR-7116-3p, mmu-miR-34a-5p, mmu-miR-7650-3p, mmu-miR-743b-3p, mmu-miR-3089-5p,
mmu-miR-181d-5p, mmu-miR-703, mmu-miR-5113, mmu-miR-16-5p, mmu-miR-344e-3p, mmu-miR-5125, mmu-miR-3071-5p, mmu-miR-466a-3p, mmu-miR-1264-3p, mmu-miR-291a-3p, mmu-miR-344d-3p, mmu-miR-532-5p, mmu-miR-501-5p, mmu-miR-362-3p, mmu-miR-154-3p, mmu-miR-1192, mmu-miR-3967, mmu-miR-30e-5p, mmu-miR-466f-3p, mmu-miR-375-3p, mmu-miR-7a-2-3p, mmu-miR-342-3p, mmu-miR-450b-5p, mmu-miR-690, mmu-miR-295-3p,
mmu-miR-713, mmu-let-7b-5p, mmu-miR-150-5p, mmu-miR-466c-3p, mmu-miR-1897-5p, mmu-miR-5119, mmu-miR-3108-5p, mmu-miR-296-3p, mmu-miR-302a-3p, mmu-miR-200a-3p, mmu-miR-466k, mmu-miR-466l-5p, mmu-miR-5135, mmu-miR-503-5p, mmu-miR-466i-5p, mmu-miR-181c-5p, mmu-miR-3058-5p, mmu-miR-322-5p, mmu-miR-466n-3p, mmu-miR-466p-3p, mmu-miR-219a-5p, mmu-miR-290a-5p, mmu-miR-669c-3p, mmu-miR-3474, mmu-miR-298-5p,
mmu-miR-682, mmu-miR-1934-5p, mmu-miR-297b-5p, mmu-miR-425-5p, mmu-miR-717, mmu-miR-546, mmu-miR-23a-3p, mmu-miR-181b-5p, mmu-miR-129-1-3p, mmu-miR-3110-5p, mmu-miR-883b-3p, mmu-miR-149-5p, mmu-miR-370-3p, mmu-miR-493-3p, mmu-miR-204-5p, mmu-miR-10b-5p, mmu-miR-1903, mmu-miR-105, mmu-miR-346-5p, mmu-miR-674-5p, mmu-miR-212-5p, mmu-miR-146b-5p, mmu-miR-29b-3p, mmu-miR-3473a, mmu-miR-1981-5p,
mmu-miR-297b-3p, mmu-miR-495-3p, mmu-miR-211-5p, mmu-miR-497a-5p, mmu-miR-294-3p, mmu-miR-466q, mmu-miR-216a-5p, mmu-miR-876-5p, mmu-miR-3470b, mmu-miR-151-5p, mmu-miR-203-3p, mmu-miR-3473c, mmu-miR-686, mmu-miR-15b-5p, mmu-miR-3082-5p, mmu-miR-1971, mmu-miR-217-5p, mmu-miR-1b-3p, mmu-miR-129-5p, mmu-miR-3073a-5p, mmu-miR-3065-5p, mmu-miR-125a-5p, mmu-miR-351-5p, mmu-miR-709, mmu-miR-26b-5p,
mmu-miR-15a-5p, mmu-miR-706, mmu-miR-759, mmu-miR-339-5p, mmu-miR-3086-3p, mmu-miR-126a-5p, mmu-miR-1896, mmu-miR-223-3p, mmu-miR-410-3p, mmu-miR-669f-3p, mmu-miR-195a-5p, mmu-miR-485-3p, mmu-miR-882, mmu-miR-1251-5p, mmu-miR-467f, mmu-miR-199a-5p, mmu-miR-466l-3p, mmu-miR-3060-3p, mmu-miR-132-3p, mmu-miR-343, mmu-miR-190a-5p, mmu-miR-6951-3p, mmu-miR-3064-5p, mmu-miR-139-5p, mmu-miR-466b-3p,
mmu-miR-7b-5p, mmu-miR-668-3p, mmu-miR-185-5p, mmu-miR-325-3p, mmu-miR-9-5p, mmu-miR-340-5p
